Relations of Homo sapiens ITGA2 in MSigDB transcription factor motif sets, through Pathway Commons

ITGA2 has its expression controlled by FOXO4; JUN; LEF1; MYOD1; PAX4; STAT5A; STAT6; TCF3; TEAD1.